mitotic G1 DNA damage checkpoint signaling
Candida albicans SC5314, Gene Ontology annotations

A signal transduction process that contributes to a mitotic cell cycle G1/S transition DNA damage checkpoint.

Identifier: GO:0031571
Synonyms: intracellular signal transduction involved in G1 DNA damage checkpoint; intracellular signal transduction involved in G1/S DNA damage checkpoint; intracellular signal transduction pathway involved in G1 DNA damage checkpoint; intracellular signal transduction pathway involved in G1/S DNA damage checkpoint; intracellular signaling cascade involved in G1 DNA damage checkpoint; intracellular signaling cascade involved in G1/S DNA damage checkpoint
Parent terms: is a mitotic DNA damage checkpoint signaling; is a mitotic G1/S transition checkpoint signaling
Aspect: biological process
Evidence codes: IEA electronic annotation

Genes annotated directly (2):
- GCN1 (Gcn1p): acts upstream of or within, IEA
- GCN2 (serine/threonine-protein kinase): acts upstream of or within, IEA
